Gene list: PMC4346612-ncomms7351-s3.xlsx-UP In Luminal Vs myo-Ensembl ID
Species: Homo sapiens
Database: Enrichr library Rummagene signatures
Study: PMC4346612
Set type: gene sets mined from supplementary tables of open-access papers
Resource: https://rummagene.com/

Labelled up (204):
SPATA13 SLC28A3 LURAP1L LRRC26 CEACAM1 MUC1 SEMA3E RAB27B S100A8 ZG16B SYTL4 AGAP1 FBP1 UBD ALOX5 MACC1 FXYD5 TMC6 ARL6IP5 MAGEC2 ARHGDIB GPRC5A TBC1D8 LTF CX3CL1
RHOV RAB11FIP1 BBC3 FGD3 ST3GAL4 PRLR PDZK1IP1 PLEKHS1 SELENBP1 TMPRSS2 TMEM45B GJC3 PRSS22 MYBPC1 TMEM256 OLFM4 VTCN1 HCAR3 MUC16 MMP7 GABRP ERO1A S100A9 CLDN1 ERBB3
KRT81 MYO5C RNF223 TTC9 TMC5 TGM2 ALDH1A3 BICDL2 KLHDC7B SLC44A4 SLPI SCGB2A1 SULT2B1 FXYD3 CEACAM7 BARX2 MGAM2 RGS1 CCL28 CD47 SERPINB3 EEF1A2 TLR2 FARP1 TMPRSS13
KYNU PGM2 MS4A7 PIP PSG9 ZNF750 KRT18 TC2N EHF NECTIN4 PSG7 INHBB IDH2 HLA-DRA TNFAIP2 CYBA TNFSF10 MYO5B DHCR24 TCIRG1 SECTM1 SCGB2A2 GSTK1 EXPH5 TTC6
ABHD11 PCDH1 RND1 AGR2 PODXL CRABP2 HCAR2 SMIM14 CLDN4 TP53INP2 DTNA SYT7 IL1RN CEACAM6 MGP PSG6 MLPH SLC34A2 SLC52A3 NEBL PSG1 PSG4 EGF CA2 TSPAN15
FNBP1 EMP1 REEP6 SLC44A2 QSOX1 SRD5A3 ARHGEF38 USP43 TMPRSS11E LIMCH1 RASEF NCCRP1 WFDC2 PLIN3 NET1 RHPN2 SCCPDH DEFB1 MISP RHPN2P1 CLDN3 BCL2A1 BIK SERPINB4 KRT19
AZGP1 GRHL1 SLC2A10 DAPP1 TJP3 EEIG1 TMC4 SEMA4B KRT80 DNAJC12 SQOR KRT15 ARHGAP40 TCIM RBM47 NOTCH3 ARHGAP30 CSF3R PKIB GJB3 FOXA1 AP1M2 S100A6 PLPP2 AGR3
SYTL2 CCL22 GCNT2 PIK3R3 TRPM4 CEACAM5 TFCP2L1 PSG8 BSPRY LCN2 TNFRSF11B ELAPOR1 CLDN7 PSG3 GNA15 PIGR CGN LIPH CISH GATA6 KRT23 BATF NCEH1 CCND1 SNX10
SH3BP2 TFF1 ATP8B1 PARP4
